# L-amino acid transmembrane transporter activity (GO:0015179)

Organism: Caenorhabditis elegans
Source: WormEnrichr library Coexpression Predicted GO Molecular Function 2018
Set type: genes predicted for the term from their co-expression with genes already linked to it

Genes (105):
ace-2, ads-1, aldo-1, alh-6, azin-1, B0303.11, bar-1, best-14, C14H10.3, C18B2.5, C38H2.2, camt-1, cept-1, cest-26, cpna-1, cpz-2, ctsa-2, ctsa-3.1, dapk-1, dhcr-24, dlk-1, dnbp-1, eat-6, eef-1A.2, egl-15,
egl-19, egl-44, eps-8, exc-15, F21D12.3, F54D1.6, F56F10.1, fard-1, fshr-1, fut-1, fut-8, gba-1, gcp-2.1, glt-1, got-1.2, haf-4, haf-9, hda-4, hif-1, hmit-1.3, inx-13, inx-15, inx-16, ipgm-1, kcc-1,
kcc-2, kin-2, kin-29, klp-4, lev-11, lgc-50, lin-18, mbl-1, mca-2, mca-3, mct-3, mct-4, mgl-2, mrp-1, nep-2, nhl-1, nhx-2, nhx-4, nhx-8, nkb-1, nkb-3, pcp-1, pcp-3, pde-6, pept-1,
pept-3, pgp-3, pitp-1, plc-1, prdh-1, R07E3.1, saeg-1, sdha-1, slc-36.2, sma-10, soc-2, T04B8.5, tax-6, tom-1, tpa-1, trak-1, tub-2, unc-36, unc-43, unc-82, unc-9, vha-11, vha-16, vha-5, vha-6,
Y32F6A.4, Y32F6B.1, Y47G6A.5, Y70G10A.3, zipt-2.1
